cfa-miR-369
Canis lupus familiaris, miRDB v6.0

Method: targets predicted by MirTarget, scored from 50 to 100; a score above 80 is most likely real

Predicted targets, score 80 to 90 (86):
RAB10, MTREX, GPR137B, TMEM117, RIMOC1, PELI1, TJP1, ZDHHC9, CHD7, MAIP1, ZNF711, ZNF281, PTGER4, DLG3, CRK, ALAD, CAPZA2, NCAM2, NIPBL, LRAT, TMEM202, RAB5B, ZSWIM7, SEC23A, TTLL7,
TNFSF11, ARL2BP, IDO1, MITD1, OSBPL1A, VEGFC, ZNF521, MBLAC2, CEP70, C34H3orf70, MYLK4, SEZ6, MGAT4A, ABCA6, FGD6, PGRMC1, ATL3, RSF1, PARP8, BEX5, ATG12, SETD2, SLC2A12, SRBD1, SEMA5A,
LPAR1, CEP135, DR1, DBR1, AMZ1, DBT, PRDM1, SCRN3, OLFML2A, ITPRID2, GNB2, UBAP2L, KCNQ3, GRAMD1A, PDLIM5, CENPK, HEMK2, DESI1, BOLA3, BACE1, IL18RAP, MBNL2, EYA1, BRDT, HAO1,
TMEM65, MPZL2, CEP20, BMPER, PHACTR2, JMJD1C, IFIT2, NDUFS1, STARD3NL, CHIC2, PHACTR3

Predicted targets, score 90 to 100 (44):
- ADAMTS6 (ADAM metallopeptidase with thrombospondin type 1 motif 6)
- BICD2 (BICD cargo adaptor 2)
- C21H11orf58 (chromosome 21 C11orf58 homolog)
- CAPZA1 (capping actin protein of muscle Z-line subunit alpha 1)
- CBLL1 (Cbl proto-oncogene like 1)
- CEBPB (CCAAT enhancer binding protein beta)
- DENND4A (DENN domain containing 4A)
- DMD (dystrophin)
- DYNLRB2 (dynein light chain roadblock-type 2)
- FAM135A (family with sequence similarity 135 member A)
- FBXL3 (F-box and leucine rich repeat protein 3)
- FNIP1 (folliculin interacting protein 1)
- GOLGA1 (golgin A1)
- GOLT1B (golgi transport 1B)
- GOPC (golgi associated PDZ and coiled-coil motif containing)
- HOMER1 (homer scaffold protein 1)
- IL12RB2 (interleukin 12 receptor subunit beta 2)
- KLF3 (KLF transcription factor 3)
- LOC111089960 (protocadherin alpha-7)
- LOC119863909 (protocadherin alpha 13)
- LOC119863934 (protocadherin alpha-12-like)
- LTBP1 (latent transforming growth factor beta binding protein 1)
- NR2F2 (nuclear receptor subfamily 2 group F member 2)
- NUP107 (nucleoporin 107)
- PAPPA2 (pappalysin 2)
- PDE4B (phosphodiesterase 4B)
- PIKFYVE (phosphoinositide kinase, FYVE-type zinc finger containing)
- PNRC1 (proline rich nuclear receptor coactivator 1)
- PPP2R5C (protein phosphatase 2 regulatory subunit B'gamma)
- PRDM11 (PR/SET domain 11)
- RASSF8 (Ras association domain family member 8)
- RBM7 (RNA binding motif protein 7)
- RELCH (RAB11 binding and LisH domain, coiled-coil and HEAT repeat containing)
- RFX4 (regulatory factor X4)
- SLC35D3 (solute carrier family 35 member D3)
- SLC9D1 (solute carrier family 9 member D1)
- SPAG9 (sperm associated antigen 9)
- SRPK2 (SRSF protein kinase 2)
- THSD4 (thrombospondin type 1 domain containing 4)
- TRA2B (transformer 2 beta homolog)
- TRAPPC8 (trafficking protein particle complex subunit 8)
- WSB1 (WD repeat and SOCS box containing 1)
- ZEB1 (zinc finger E-box binding homeobox 1)
- ZER1 (zyg-11 related cell cycle regulator)

Transcript models since retired from RefSeq, score 80 or more (242):
XM_014117425, XM_005621399, XM_844180, XM_850072, XM_014109250, XM_544207, XM_014107725, XM_014109304, XM_540396, XM_005641037, XM_005622378, XM_005628593, XM_536048, XM_546818, XM_005621402, XM_014115493, XM_014111343, XM_005640594, XM_014109299, XM_005622275, XM_005619515, XM_014115397, XM_014115486, XM_014116664, XM_005630704,
XM_005641032, XM_005630974, XM_014112829, XM_014121985, XM_005631308, XM_005625949, XM_005624991, XM_014111342, XM_005626917, XM_014107731, XM_014117069, XM_005628594, XM_014110679, XM_005640596, XM_014109789, XM_014120651, XM_005627039, XM_014121029, XM_005617584, XM_014119795, XM_005629188, XM_014111346, XM_005617441, XM_014111002, XM_014120438,
XM_014109300, XM_014107738, XM_005621401, XM_005618655, XM_014114037, XM_014107730, XM_014111347, XM_014119526, XM_005627912, XM_014107340, XM_005629199, XM_014117436, XM_014117433, XM_014119528, XM_014110787, XM_014115399, XM_005629185, XM_005638783, XM_005619513, XM_014113704, XM_014111344, XM_005639671, XM_003433553, XM_005627037, XM_014116658,
XM_005619382, XM_014111883, XM_014110996, XM_014110999, XM_014118027, XM_003434315, XM_532322, XM_014120795, XM_014114988, XM_014111349, XM_014116660, XM_005625371, XM_005618318, XM_005621404, XM_005641707, XM_005629187, XM_005623820, XM_014111877, XM_005641029, XM_549199, XM_005630319, XM_014111700, XM_856735, XM_547389, XM_003435650,
XM_005638039, XM_005638780, XM_014106444, XM_005634364, XM_005629189, XM_014121984, XM_014110327, XM_014111000, XM_014107732, XM_014115393, XM_005639978, XM_543883, XM_014111882, XM_005628337, XM_014108583, XM_005630970, XM_005623821, XM_014118028, XM_014109502, XM_014108721, XM_535893, XM_005619529, XM_005621154, XM_014120800, XM_005618657,
XM_005627035, XM_005630973, XM_014121499, XM_005624150, XM_014112878, XM_005627911, XM_005622987, XM_005638040, XM_005627674, XM_005635257, XM_005632294, XM_005616767, XM_539700, XM_014108722, XM_005638782, XM_856322, XM_005640597, XM_014114535, XM_005622793, XM_014107724, XM_014121500, XM_014111880, XM_547006, XM_014109791, XM_014109504,
XM_005622794, XM_005638785, XM_005630992, XM_014118106, XM_014108555, XM_005621403, XM_005640574, XM_014119761, XM_537186, XM_005637368, XM_005617524, XM_014108724, XM_003434578, XM_005641542, XM_014107734, XM_014110788, XM_014115396, XM_005619530, XM_005627910, XM_014111001, XM_547086, XM_005629190, XM_847619, XM_014109790, XM_005629191,
XM_005625373, XM_003639290, XM_014115394, XM_014120652, XM_014120439, XM_014118107, XM_005628591, XM_005625370, XM_856020, XM_005629186, XM_014110324, XM_005622377, XM_005619514, XM_014115398, XM_005639046, XM_005622795, XM_014111879, XM_014114326, XM_005629197, XM_005619528, XM_014114036, XM_014109376, XM_005634132, XM_005640411, XM_014110998,
XM_014116663, XM_005641038, XM_014110997, XM_005630993, XM_005641030, XM_014117422, XM_014106525, XM_005641706, XM_014109503, XM_014115485, XM_005627034, XM_005635628, XM_014117981, XM_014117428, XM_005629184, XM_005639043, XM_014106725, XM_005639044, XM_005639045, XM_014111878, XM_014114536, XM_005627673, XM_014111884, XM_014108571, XM_014110995,
XM_536559, XM_014106875, XM_005624958, XM_014119527, XM_014109885, XM_005641708, XM_014107721, XM_005629198, XM_014110785, XM_014112828, XM_005630320, XM_548338, XM_014117438, XM_014115395, XM_005628338, XM_014116661, XM_856052
